Organism: Danio rerio
Source: ZFIN single-gene phenotypes, by affected structure or process
Aspect: biological process

Genes whose perturbation gives this phenotype (18):
- duc: (decreased process quality) duc<utr19e1/utr19e1> ZDB-PUB-210428-21
- edn3b (endothelin 3b): (decreased process quality) edn3b<vp30rc1/vp30rc1> ZDB-PUB-210428-21
- srm (spermidine synthase): (decreased process quality) srm<t26743/t26743> ZDB-PUB-210428-21
- gja5b (gap junction protein, alpha 5b): (decreased process quality) gja5b<t1/t1> ZDB-PUB-210428-21
- alkal2b (ALK and LTK ligand 2b): (decreased process quality) alkal2b<ya342/ya342> ZDB-PUB-210428-21
- tjp1a (tight junction protein 1a): (decreased process quality) tjp1a<twl1/twl1> ZDB-PUB-210428-21
- mitfa (melanocyte inducing transcription factor a): (decreased process quality) mitfa<w2/w2> ZDB-PUB-210428-21
- igsf11 (immunoglobulin superfamily member 11): (decreased process quality) igsf11<utr15e1/utr15e1> ZDB-PUB-210428-21
- chagall: (decreased process quality) chagall<vp36rc1/vp36rc1> ZDB-PUB-210428-21
- alkal2a (ALK and LTK ligand 2a): (decreased process quality) alkal2a<ya340/ya340> ZDB-PUB-210428-21
- kitlga (kit ligand a): (decreased process quality) kitlga<tc244b/tc244b> ZDB-PUB-210428-21
- tspan36 (tetraspanin 36): (decreased process quality) tspan36<wpr21e1/wpr21e1> ZDB-PUB-210428-21
- gdf6a (growth differentiation factor 6a): (decreased process quality) gdf6a<s327/s327> ZDB-PUB-210428-21
- cez: (decreased process quality) cez<utr17e1/utr17e1> ZDB-PUB-210428-21
- ltk (leukocyte receptor tyrosine kinase): (decreased process quality) ltk<j9s1/j9s1> ZDB-PUB-210428-21
- kita (KIT proto-oncogene, receptor tyrosine kinase a): (decreased process quality) kita<b5/b5> ZDB-PUB-210428-21
- ocelot: (decreased process quality) ocelot<vp37rc1/vp37rc1> ZDB-PUB-210428-21
- aqp3a (aquaporin 3a): (decreased process quality) aqp3a<tVE1/tVE1> ZDB-PUB-210428-21

Further genes annotated to more specific terms (4):
- pomca (proopiomelanocortin a)
- sacs (sacsin molecular chaperone)
- nr3c1 (nuclear receptor subfamily 3, group C, member 1 (glucocorticoid receptor))
- hes4 (hes family bHLH transcription factor 4)

Phenotype: regulation of pigmentation
Any process that modulates the frequency, rate or extent of the deposition or modulates the distribution of coloring matter in an organism.
Identifier: GO:0120305
Parent terms: is a regulation of biological process
Regulates: regulates pigmentation
Child terms with annotated genes: background adaptation (4)
